GO term: phosphatidylinositol-3,5-bisphosphate binding
Species: Homo sapiens
Database: Gene Ontology annotations
Description: Binding to phosphatidylinositol-3,5-bisphosphate, a derivative of phosphatidylinositol in which the inositol ring is phosphorylated at the 3' and 5' positions.
Identifier: GO:0080025
Synonyms: PtdIns(3,5)P2 binding
Parent terms: is a phosphatidylinositol phosphate binding; is a phosphatidylinositol bisphosphate binding
Aspect: molecular function
Evidence codes: IBA biological aspect of ancestor; IDA direct assay; IEA electronic annotation; ISS sequence or structural similarity

Genes annotated directly (27):
- ATP13A2 (ATPase cation transporting 13A2): enables, IDA PMID:26134396
- CLVS1 (clavesin 1): enables, IDA PMID:19651769; IEA
- CLVS2 (clavesin 2): enables, IDA PMID:19651769; IEA
- COMMD1 (copper metabolism domain containing 1): enables, IDA PMID:18940794
- GBF1 (golgi brefeldin A resistant guanine nucleotide exchange factor 1): enables, IDA PMID:22573891
- HIP1 (huntingtin interacting protein 1): enables, IDA PMID:14732715; IEA
- HIP1R (huntingtin interacting protein 1 related): enables, IDA PMID:14732715; IEA
- JPH2 (junctophilin 2): enables, IDA PMID:24001019
- KIF16B (kinesin family member 16B): enables, IDA PMID:17641687
- MAPKAP1 (MAPK associated protein 1): enables, IDA PMID:17303383
- PHLDA3 (pleckstrin homology like domain family A member 3): enables, IDA PMID:19203586
- PIKFYVE (phosphoinositide kinase, FYVE-type zinc finger containing): enables, ISS
- PLA2G4E (phospholipase A2 group IVE): enables, ISS
- PLEKHA4 (pleckstrin homology domain containing A4): enables, IDA PMID:31091453; IBA
- PLEKHA5 (pleckstrin homology domain containing A5): enables, IBA; IEA
- RAG2 (recombination activating 2): enables, ISS; IEA
- SESTD1 (SEC14 and spectrin domain containing 1): enables, IDA PMID:20164195; IBA
- SH3PXD2B (SH3 and PX domains 2B): enables, ISS; IEA
- SNX14 (sorting nexin 14): enables, IDA PMID:25848753; IEA
- SNX3 (sorting nexin 3): enables, ISS
- STING1 (stimulator of interferon response cGAMP interactor 1): enables, IDA PMID:41639452; IDA PMID:41639454
- TPCN2 (two pore segment channel 2): enables, IDA PMID:23063126; IDA PMID:30860481
- WASHC2C (WASH complex subunit 2C): enables, IDA PMID:20498093
- WDR45 (WD repeat domain 45): enables, IBA
- WDR45B (WD repeat domain 45B): enables, IDA PMID:28561066; IBA
- WIPI1 (WD repeat domain, phosphoinositide interacting 1): enables, IDA PMID:20505359; IDA PMID:28561066; IBA
- WIPI2 (WD repeat domain, phosphoinositide interacting 2): enables, IDA PMID:20505359; IDA PMID:28561066; IBA

Genes annotated directly: enables, IEA (5):
SNX5, PLEK2, ACAP2, TTPAL, TPCN1
